Organism: Homo sapiens
Source: Enrichr library PFOCR Pathways 2023
Set type: genes read from a pathway figure of a published paper
Resource: https://pfocr.wikipathways.org/

Genes (9):
LATS1 MST1 PWP1 MMP7 MYC DVL2 CCN2 TCF4 TAFAZZIN

Gene set: PMC7553635 F6
Study: PMC7553635
